Organism: Homo sapiens
Source: miEAA, miRPathDB GO Biological process mature

microRNAs (25):
- hsa-miR-205-5p
- hsa-miR-141-3p
- hsa-miR-182-5p
- hsa-miR-34a-5p
- hsa-miR-29a-3p
- hsa-miR-125a-5p
- hsa-miR-18a-5p
- hsa-miR-199a-5p
- hsa-miR-451a
- hsa-miR-487b-3p
- hsa-miR-200c-3p
- hsa-miR-146a-5p
- hsa-miR-422a
- hsa-miR-429
- hsa-miR-19a-3p
- hsa-miR-21-5p
- hsa-miR-494-3p
- hsa-miR-125b-5p
- hsa-miR-196b-5p
- hsa-miR-133b
- hsa-miR-196b-3p
- hsa-miR-378a-3p
- hsa-miR-145-5p
- hsa-miR-200a-3p
- hsa-miR-138-5p

microRNA set: regulation of stress-activated MAPK cascade
